Organism: Homo sapiens
Source: ChEA3, ReMap ChIP-seq library
Content: genes near the strongest ChIP-seq peaks of the factor, merged over experiments

Putative targets (1452):
QRFP, ZNF792, FIBCD1, ZNF134, ZFP69, TBX1, ZNF211, GP1BB, ZNF530, LAMC3, ARVCF, TANGO2, ZNF649, ZNF613, ZNF75A, ZNF615, TIGD7, MIR185, ST20-AS1, BSG, THAP7-AS1, SEPTIN5, THAP7, ST20, ST20-MTHFS,
ZNF556, ZNF57, C1orf159, ZNF350, ZDHHC8, SNORA77B, TRMT2A, RANBP1, ZNF426-DT, ZNF426, ZNF274, LZTR1, MIR6816, ZNF416, ZIK1, ZNF649-AS1, ZNF501, ZNF577, FN3K, ZNF555, ZNF614, MIR4761, ZFP69B, DNAAF5, MIR130B,
MIR301B, TAS1R3, ZNF263, LINC00921, CDC34, TPGS1, ZNF878, P2RX6, PPIL2, PRKAR1B, ACAP3, ZNF350-AS1, PUSL1, MIR6727, PPM1F, ZNF551, AIF1L, RSPH14, RAB36, CPTP, INTS11, GZMM, MIR6808, GNAZ, ZNF12,
SUMO3, MIR6726, SDF2L1, ZNF433, RN7SL263P, ZNF844, HCN2, RNA5SP466, ZNF441, LINC01342, DVL1, CCDC188, ZNF502, ZNF140, RNF223, ZNF300, MADCAM1, MXRA8, TBCD, ZNF550, ZNF329, AURKAIP1, ZNF491, MEFV, ZNF155,
ZNF30, ZNF544, RNU6-491P, ZNF30-AS1, CCDC116, MIR4722, DGCR8, ZNF490, RNA5SP465, MIR3907, ZNF154, RBM33, ANXA2R, YDJC, ZSCAN4, FN3KRP, MIR3618, MIR1306, WDR86, ZNF221, ZNF20, RNA5SP467, WDR86-AS1, ZNF610, ARHGAP45,
MTHFS, ZNF891, ZFP1, ZNF10, TXNRD2, MIR2392, COMT, SCNN1D, LINC01786, ZNF200, ZNF45, ZNF850, UBE2J2, ZNF709, LINC01962, CRYGN, FNDC10, SSU72, EXO5, ZNF788P, RBAKDN, ZNF780B, ZNF268, GNB1L, RTL10,
ZNF35, ZNF8, CBFA2T3, LINC01694, ZNF564, ZNF562, ZNF16, POLR2E, ZSCAN18, EVX2, CTU2, OR1F1, RNF166, B3GALT6, SDF4, ZNF230, MIR200B, MIR200A, ZNF404, MIR429, GORASP2, ZNF583, CCNL2, AIFM3, TRIM7,
ZNF121, TTLL10, KRTAP10-5, GRAMD1A, ZNF671, SECTM1, ZBTB35, ZNF480, PIGZ, ZNF174, ZSCAN32, METRN, C1QTNF12, SAMD11, ZNF554, HOXD13, ANTKMT, ZNF746, B4GALNT4, TMEM240, TTLL10-AS1, KRTAP10-4, KRTAP10-6, ZNF540, ZSCAN30,
RN7SL657P, LINC00689, PERM1, FBXL16, ZNF84, TNFRSF4, TNFRSF18, MRPL20, ZNF571-AS1, GPX4, OBSCN-AS1, BCR, ZNF582-DT, NOXO1, GFER, ZNF560, ZNF582, NOC2L, ZNF440, KLHL17, HAGHL, CCDC78, ZNF436-AS1, PLEKHN1, ABCA7,
HOXD12, KRABD3, RAB40B, HES4, ZNF625, ZNF625-ZNF20, AADACL4, ZNF436, MIB2, KRTAP10-7, ISG15, LINC01424, SYNGR3, CBX8, OBSCN, NRIR, WDR24, UBE2G2, TBL3, RSAD2, ZKSCAN5, MIR1286, SNORD3J, SLC19A1, ZNF776,
CYREN, ZNF394, TSKU, CAMSAP1, C8orf82, NRBP2, CMPK2, LRRC24, CIMAP1D, ZNF7, JMJD8, RNF126, ZNF510, EME2, SNORD12, LINC01977, MRPS34, SNORD12B, MIR6845, HEIH, TEX22, ZNF669, ZNF841, ZNF432, SNORD12C,
MIR939, NME3, ZNFX1, MIR6846, LINC00847, NUBP2, PUF60, ZFAS1, NDUFV1, NDUFV1-DT, CBX4, STUB1, CD7, VIM-AS1, AGPAT3, HOXD11, ZNF497, RNA5SP473, HNRNPF, IGLC7, OPLAH, NOTUM, TAF7, IGLJ7, RHBDL1,
PCDHGA1, RHOT2, KRTAP10-8, DCAF17, ZNF670-ZNF695, ZNF670, TNFRSF14, TNFRSF14-AS1, CFD, DLX2, ZNF32-AS1, DLX2-DT, RN7SKP186, METTL8, SLC7A4, FSTL3, ZNF557, RNU4-47P, IGLJ6, RNF151, ZNF565, ZFP62, AATBC, VIM, MAN2B1,
TEX19, ZNF814, MIR1234, ZNF777, ZNF32-AS2, WDR83, MIR6849, ZNF77, CIRBP-AS1, KIAA1143, ZNF136, KIF15, LINC01743, ZNF32-AS3, ZNF280B, SMPD5, SPSB3, ZNF295-AS1, WDR90, LRRC14, DLX1, CNN2, RECQL4, KRTAP10-3, IGFALS,
MTA1, LINC01311, ZBTB21, ZNF487, IBA57, RN7SL280P, AGRN, PCDHGA2, IBA57-DT, LINC02897, PEX10, SNORA78, ZNF616, MIR649, FGF22, SNHG9, ZNF280A, RPS2, SMDT1, RNU6-2, A1BG, NUDT8, MYADML2, TMEM259, RNH1,
SNORD13P1, SRP19, NCR3LG1, ZNF222, RNU6-782P, ASPSCR1, SYNJ2, HOXD10, PHETA2, ZRSR2P1, SCARF2, FOXK2, IGLJ5, LINC01637, FAAP20, GSC2, NAGA, LINC01971, EXOSC4, ADCK5, MINCR, POLRMT, FTCD-AS1, MIR661, ZNF44,
CYBA, CIRBP, ZNF32, FAM174C, NDUFA6-DT, NDUFA6, ZNF823, PCDHGA3, MIR6847, KDM3A, SCRIB, PRXL2B, PYCR1, ITPRIPL2, ERVK3-1, ZSCAN9, A1BG-AS1, PRR25, DDR1-DT, NLRP6, PGP, KRTAP10-9, APC2, SNORA64, SLC67A1,
CDKN1C, ZNF345, MROH6, GPAA1, PGGHG, MCRIP2, ELANE, DDR1, ZNF790, TLCD1, LUC7L2, ZNF837, TBX6, MIR937, ZNF234, ZNF696, TUG1, ZNF398, ZNF425, METTL26, TRIM41, FMC1-LUC7L2, TFAP2A, ZNF772, RBAK,
RN7SL521P, CPSF1, MIR4638, SNORA10, ZSCAN16, YPEL3, ZNF260, BRICD5, PIEZO1, YY1AP1, NSMF, MVD, SNAI3-AS1, ZNF563, PLCH2, TFAP2A-AS1, SLC67A1-AS, FMC1, TMEM129, TACC3, ENG, NEK8, C1orf35, RPS15, NAPRT,
PTBP1, E4F1, ZNF304, ZNF791, IFITM3, NIBAN3, DAP3, ZNF197-AS1, ZNF225, LINC01623, BTBD19, TEAD2, RPS5, CTBP1, SNAI3, IGLJ4, SLC33A2, MIR4754, RNU4-36P, ZNF485, PDXK, FTCD, MMP23B, SLBP, MIR4745,
HSF4, FBXL6, MIR339, QTGAL, COMMD5, PDK1, MORC2, DYNLT4, ZNF598, SLC25A1, ZNF566, MED16, RNU5E-6P, NPW, MRPL55, DHRS3, RN7SL239P, CTBP1-DT, DKKL1, LINC01836, RNU6-225P, SAP130, RNU6-9, SSBP4, ZNF707,
CIAO3, NOS3, GNG13, ZNF180, ZNF586, MNX1-AS1, MNX1, MIR6806, HNRNPR, ZNF547, ZNF597, TRAPPC2B, RRP1, NAA60, LDLRAD2, TBX10, ZNF347, ZNF195, TOP3B, ESS2, ANKRD65, PCDHGB1, WDR83OS, GPR146, CD2,
SNORD4B, SMYD3, ZNF785, TRADD, QTMAN, GSTP1, LRRC25, MIR3620, PRTN3, MRPL28, SNORD42A, FBXL8, ZSCAN22, GUK1, GJC2, CATSPERQ, TRANK1, DMRT3, LDHD, MIR3187, RN7SL76P, INSIG1, BAX, IFITM5, ZNF23,
ZNF14, MISP, ZNF283, MNX1-AS2, CSTB, TPD52L1, SLC52A2, RNU2-4P, LYPD5, KRTAP10-2, NDUFB10, RNF225, DDA1, MIR3189, ZKSCAN8, DYNC2I1, KRTAP10-10, SNORD4A, MLST8, ZSCAN16-AS1, ZNF391, GSDMD, ABHD8, ATAD3A, SMIM1,
MIDN, VN1R1, LINC02901, DNASE1L2, MAP3K2, PRSS57, NKX3-2, MRPL34, KLF11, PGLS, ELOB, TXNRD1, NRARP, ATF7IP2, MELTF-AS1, PLK3, TRAF4, ACTRT3, NOL3, OR2V2, TERC, PARP12, DYRK1A, LINC02560, MIR4672,
ZNF584, ABCB8, KCNQ1DN, FBRSL1, SNAPC2, ELFN1-AS1, PALM, POLR2I, LINC01970, NSMCE4A, IGLC3, SLC39A4, ATG9B, MIR612, LINC00896, ZNF594, LINC02570, WFIKKN1, RNU6-424P, RN7SL219P, ZNF165, ZNF226, ZFP90, SKI, CCDC166,
HRAS, LINC00910, PGAP6, LINC01096, TASOR2, NUP214, TACC2, ZNF549, TBCB, MYNN, FAM78A, RNA5SP464, LRRC56, CCDC27, ASIC3, CDK5, TGFBR3L, SLC4A2, ZNF623, GPT, AZU1, IL17C, METRNL, TCF25, BHLHE40,
SNORD42B, IFITM2, ZNF700, RPL3L, ZNF543, PPP4C, PLPPR3, ZKSCAN3, ARMC5, ICAM5, ZNF26, ACAD9, BHLHE40-AS1, ZNF843, ZNF433-AS1, ZNF177, IGLJ3, TMEM278, PKP3, PCDHGA4, PRSS33, IFITM1, ACVR2B, RNU4ATAC12P, ASB13,
ACVR2B-AS1, CASKIN1, CTXN1, DUS1L, COL18A1, MIR183, RPL23A, SCRT1, MILIP, ZNF442, GFOD3P, LIME1, LINC00605, RNU6-949P, MAFG, MIR6815, KCNQ1-AS1, UBE2D3, CISD2, TOR4A, MIR5689HG, MIR96, MGAT1, ZNF580, ICAM4,
COL6A2, RNF130, ZNF763, ZNF581, FGFRL1, ZNF419, LCN6, ZSCAN31, HES5, RN7SKP280, WT1-AS, AK1, KCNH2, WT1, TRIM24, CDT1, ZNF224, KRTAP10-11, ZNF37A, ZNF101, LINC00518, SNORA3C, MKLN1-AS, LINGO3, ZNF695,
MAP2K7, MGAT4B, NEMP2, MIR6795, ZNF561, SQSTM1, RAB34, BBLN, ZNF561-AS1, MIR6722, GLI4, NAT1, COL18A1-AS2, AKAP11, LINC02422, SLC2A4RG, FASTK, ATP5F1D, CENPBD1P, LCN8, CRB3, SLC6A3, KASH5, COL18A1-AS1, BCL10,
AHI1, AHI1-DT, ATF7IP, RNU1-39P, ERVK9-11, PRKCZ-AS1, MTRNR2L4, DHDH, KCNJ11, CYC1, RNU6ATAC18P, RNU6-881P, NUDT19, SHOX2, RSRC1, ZDHHC14, MAPK15, ZNF227, PABPN1L, SLC25A2, GPC6, OVOL3, IFI6, GDF15, RFX2,
RESF1, ZNF266, FASN, TFAP4, LINC01569, MIR5189, MIER2, ZBTB40, NME4, LINC00963, EFNA2, SLC25A23, CCDC106, ZNF587, YPEL1, FAM89A, SARS2, LINC02079, MIR1303, MRPS12, RNA5SP296, SLC16A3, DRC4, B3GNT9, DBNDD1,
TGFB1I1, DGAT1, ZNF784, MIR7114, IGLC2, LCN10, ZNF572, ZNF789, RER1, C1orf52, MORN1, RALBP1, ZNF503, ZNF503-AS2, ZNF655, VRK3, POM121L2, RBFADN, GRIN3B, ZBED8L, POMK, CDC42BPG, TXNL4A, RBFA, ISYNA1,
ZNF559-ZNF177, PHLDA2, ZNF473, FTL, H4C13, EPPK1, TMUB1, BCL2L11, ZNF559, TELO2, ATP6V1F, FLNC-AS1, HACL2, SMCO1, ARF1, ZBED4, ACY3, RPUSD1, DNM1, ZNF773, ZNF287, C19orf25, ZNF189, HLCS, MMEL1,
PCDHGB6, H3C12, NUP210, H2AC17, H3C11, PPM1B, LINC01097, ID2, MIR643, IGLJ2, CBARP, MRPL50, NUB1, DUS3L, CLDN5, H2BC17, ZNF749, ZNF470, GAS8-AS1, ZFPM1, RN7SL7P, LRRC8E, CHTF18, ZNF517, ALDOA,
RN7SL574P, MAP3K20-AS1, PEAK3, FAM187B, C19orf38, PPP1R35, PANK4, GDPD3, ZC3HAV1, TATDN2, PCDHGA10, TMED1, KRTAP12-4, CIZ1, GGN, RNA5SP463, AMN1, SPRED3, ZNF548, ZNF786, PRSS16, TMT1A, EMILIN1, ESYT2, OST4,
PTX4, PCDHGB2, PKDREJ, TMBIM4, ZNF599, ZCWPW1, GET4, MEPCE, ZFP28, ATP13A1, RN7SL121P, ATP5MF, CCDC57, RPP40, AGAP3, MIR4664, ATP5MF-PTCD1, ASCL2, RNU6ATAC, HS2ST1, CD14, PTCD1, F2RL3, TMCO6, ZBTB17,
PCDHGA9, PCDHGB7, CHFR, ZNF605, SSNA1, LRCOL1, ANAPC2, SELENOF, SACK1H, ZNF273, SPPL2B, LSM7, POU2F1, ZNF250, ELFN1, IQANK1, ZNF292, UFSP1, USHBP1, ID2-AS1, RNU6-633P, OXSM, ZFP2, MIR6760, ZNF688,
ABCA3, RTN4R, ZNF415, NCBP2AS2, ACOXL-AS1, H4C8, MIR1229, NCBP2, AXIN1, LINC01770, AGPAT4-IT1, DECR2, ZNF146, TIGD5, SPATA2L, AUP1, HTRA2, AGGF1, ARFRP1, LRRC74B, ZNF223, VWA1, ZC3H18, ZNF354C, SORD,
NEAT1, ZNF132, CHST3, KBTBD6, TMEM18, ANO8, SFMBT2, TTC38, PCDHGA11, GTPBP3, APRT, MRPS5, RN7SKP179, WWC3, HOXD9, IGLC1, ANKLE1, ZGPAT, MIR5689, ZNF569, MIPOL1, TCFL5, LONRF2, CLCN4, LCN15,
TPRN, ZNF865, RNU6-797P, CATSPERE, RNU6-902P, MCF2L2, SRRM2-AS1, TMEM140, NGLY1, KRTAP12-3, CDPF1, TRIM44, ADSS2, ZNF69, RN7SKP175, UTS2R, SAT1, SHC2, RNU6-1101P, TMEM52, SRRM2, TMEM203, CLTCL1, MIR6787, NDOR1,
CCER2, AGBL5-IT1, MBD3L3, MAFA-AS1, MAFA, CD70, MAF1, RNU7-26P, ZNF284, PCDHGB5, ZNF239, PROC, CALML6, SFT2D3, IFNAR1, CFAP57, CAPNS1, LINC01638, SELENOO, JUN, RBM12B-AS1, ZNF117, EEF1D, MAP3K4, MIR182,
VPS28, ERV3-1, PTMA, TRIM28, DQX1, JUN-DT, LINC01732, ZNF570, MIR6794, MATCAP1, MIR7850, RN7SL525P, CPNE7, ZC3H3, ZNF267, H1-5, SYNJ2-IT1, SNHG7, IPMK, ZNF518B, ACHE, ZNF252P-AS1, PCDHB15, SRL, RN7SL835P,
RBM12B, ZNF181, ZNF665, RFNG, IGLJ1, ZNF3, PTPN18, GPR27, KIF25-AS1, SIRT7, REEP6, PCSK4, JSRP1, PRPSAP1, MIR762, ABO, SRRT, CDK11B, CRPPA, OAZ1, GINS3, PRSS54, MATK, FOXN2, RN7SL589P,
BCL7C, PLAAT5, SNORA17A, CISD1, ZNF684, PSMD8, DNASE2, PLD1, VPS9D1-AS1, FIZ1, ZNF397, PTPRS, MIR6807, LINC01391, TOLLIP-DT, ZNF691, ZNF439, RPL22, TOLLIP, PI4K2B, HOOK2, KHK, ZNF483, PTDSS2, EXOC3-AS1,
EXOC3, LINC00482, TMEM44, BEST4, MIR4640, ZNF256, EIF4E3, SIVA1, H3C8, GPS1, ZNF341, H2BC10, CTF1, ST6GALNAC2, CRACR2B, RNU6-859P, PCDHGA5, DUSP28, RSPH3, RN7SL823P, PRR22, ZBTB45, RPLP2, PIDD1, MIR6813,
MSLNL, PNPLA2, MIR1244-1, MIR6730, ZNF229, PPDPF, RNU6-1073P, KIF25, ROR2, ZNF331, MIR6763, RNF207, ERVMER34-1, CD151, P2RX2, PRR36, HAAO, SH3BGRL3, SNORA52, SAMD10, GFUS, PYCR3, ZNF276, FOXL2, DDX31,
WDR97, FOXL2NB, PCDHGA8, PTTG1IP, GJC3, CDC45, IK, AKR1C3, WTAP, RPL8, RGS19, SNORA63D, SEPTIN7, VPS9D1, ANO9, DUSP1, OPRL1, H2AC16, LINC01838, SHARPIN, DDIT4-AS1, UFD1, ADAR, TCEA2, SOX18,
PRPF6, PROCA1, SEPTIN7-DT, GTF3C4, COPS6, ARMC3, SLC9A3-AS1, RNU7-193P, GTPBP4, LINC02166, NDUFA2, MIR3655, SLC38A10, ZNF184, RNU6-1077P, CDCA7, MIR6850, ECI1, RAX2, RN7SL838P, AGBL5-AS1, ZNF689, ZFP37, VKORC1, DHPS,
LKAAEAR1, FAM111A-DT, RNF208, GALNS, USP48, PAQR4, RAN, KLF1, PCDHGB4, FAM111A, ANKRD27, BTBD2, MIR6848, RNU6-1137P, ZNF248, ZNF524, KAT6A, ATP2B1-AS1, ARHGAP39, MIR6742, ZNF880, LGALS12, ZNF512B, RNU5D-1, ZNF461,
ZGLP1, ATP2B1, KIF17, ANGPTL6, RIPPLY3, GAS6-AS1, SEPTIN11, ZFP36L1, MIR6821, FAXDC2, LYL1, THEM4, PICSAR, CHMP2A, MIR6793, ZNF780A, SPHK2, NR2C2AP, RNU6-990P, RNU6-269P, RPL18, PXMP4, TSSK2, ZNF213-AS1, TRAPPC2L,
PRPH2, ZNF17, RPS7, LTC4S, SNORA26, TRIM4, ZNF311, DENND1C, RBM26-AS1, RTBDN, RBM26, PPAN-P2RY11, PKMYT1, PPAN, RNU5F-1, ZNF662, YJU2, RNU7-152P, C1orf174, GALNT2, LINC01134, MARVELD1, R3HDM4, TSLIG3C, RPL41,
XRCC2, LINC01363, C19orf18, MAST1, CYP1B1-AS1, RGS9BP, ENTPD8, MAPK3, RNU6-273P, MIR4449, SACK1E, THEM6, PIM3, ANKRD13D, KRTAP10-1, LINC02574, CANT1, HAND2-AS1, RNA5SP204, NCBP2-AS1, ICAM1, CSNK1D, NUP153, CYSRT1, LSR,
RNA5SP200, DANCR, WDR18, UBC, KLHL8, NIFK-AS1, H3C7, H2BC9, TLCD3B, TMEM70, LCN2, COLGALT1, CLASP1, TMEM210, MKNK2, TRIP13, SNORD105, PRSS21, ELOC, BRD9, ZC3H10, DDIT4, LONP1, NCAN, HAND2,
RNU1-108P, HHEX, LINC02136, ESYT1, MIR25, RNU5B-2P, RNU6-942P, ZNF677, NUCB1-AS1, CATSPERD, ZNF699, C6orf62, MIR5188, PAXX, UCKL1, MCM3AP, YBEY, JUNB, MIR93, NELFB, PCDHGA7, UCKL1-AS1, FBXL17, ZNF812P, MIR106B,
STEAP1B, LENG8-AS1, LENG8, RNU4ATAC18P, MT-TG, MT-ND3, H4C7, GCDH, SIRT2, DTL, MT-TR, INTS7, MT-ND4L, KLHL24, MEG3, RNF224, MT-CO3, KAT6B, CLEC4M, MT-ND4, ZNF606, TIMM13, MIR4519, MT-ATP6, MIR762HG,
MT-ATP8, MT-TK, BORCS8, NFKBIB, LINC02519, OCA2, GOPC, RNU6-566P, POLR2L, PRAME, MT-CO2, MT-TD, MT-TS1, RFXANK, TBC1D14, KCNQ1OT1, BORCS8-MEF2B, BAIAP3, TUBB4B, TSPAN4, U2AF2, RBM38, MIR6893, DBP, KREMEN2,
ZFP41, MT-TH

Transcription factor: SETDB1 (SET domain bifurcated histone lysine methyltransferase 1)
